Organism: Mus musculus
Source: miEAA, GO Annotations indirect mature

microRNAs (8):
mmu-miR-185-5p mmu-miR-680 mmu-miR-9-5p mmu-miR-690 mmu-miR-434-3p mmu-miR-203-5p mmu-miR-200a-3p mmu-miR-324-3p

microRNA set: renal vesicle formation (GO:0072033)
